Organism: Homo sapiens
Source: GenCC gene-disease validity submissions

Genes (1):
- ABCC2 (ATP binding cassette subfamily C member 2): strong (autosomal recessive, Labcorp Genetics (formerly Invitae)) PMID:282742 PMID:282880; supportive (autosomal recessive, Orphanet); strong (autosomal recessive, PanelApp Australia)

Disease: Dubin-Johnson syndrome
Identifier: MONDO:0009380
